Organism: Homo sapiens
Source: miEAA, miRTarBase mature

microRNAs (34):
- hsa-miR-1-3p
- hsa-miR-1293
- hsa-miR-130a-3p
- hsa-miR-130b-3p
- hsa-miR-148a-3p
- hsa-miR-148b-3p
- hsa-miR-152-3p
- hsa-miR-1825
- hsa-miR-19b-3p
- hsa-miR-218-5p
- hsa-miR-301a-3p
- hsa-miR-301b-3p
- hsa-miR-3138
- hsa-miR-328-3p
- hsa-miR-363-5p
- hsa-miR-3666
- hsa-miR-4257
- hsa-miR-4295
- hsa-miR-4483
- hsa-miR-4520-3p
- hsa-miR-454-3p
- hsa-miR-4676-5p
- hsa-miR-4796-3p
- hsa-miR-548az-5p
- hsa-miR-548t-5p
- hsa-miR-575
- hsa-miR-6745
- hsa-miR-6748-5p
- hsa-miR-6756-5p
- hsa-miR-6766-5p
- hsa-miR-7-5p
- hsa-miR-8071
- hsa-miR-93-5p
- hsa-miR-95-5p

microRNA set: SNAPIN
